Organism: Homo sapiens
Source: miEAA, miRPathDB GO Molecular function mature

microRNAs (1):
- hsa-miR-1233-5p

microRNA set: transmembrane-ephrin receptor activity
